microRNA set: RP11-712L6.5
Species: Homo sapiens
Database: miEAA, NPInter precursor

microRNAs (2):
hsa-mir-137, hsa-mir-6807
